placenta development
Mus musculus, miEAA, miRPathDB GO Biological process mature

microRNAs (11):
- mmu-miR-532-5p
- mmu-miR-1960
- mmu-miR-125b-2-3p
- mmu-miR-3074-1-3p
- mmu-miR-582-5p
- mmu-miR-142a-5p
- mmu-miR-135b-5p
- mmu-miR-466n-3p
- mmu-miR-135a-5p
- mmu-miR-669m-3p
- mmu-miR-23b-3p
